Organism: Homo sapiens
Source: miEAA, GO Annotations mature

microRNAs (2):
- hsa-miR-197-3p
- hsa-miR-98-5p

microRNA set: regulation of cytokine production involved in inflammatory response (GO:1900015)
